Organism: Macaca mulatta
Source: Gene Ontology annotations
Aspect: molecular function
Evidence codes: IBA biological aspect of ancestor; IEA electronic annotation; ISS sequence or structural similarity

Genes annotated directly (2):
- ADIPOQ (adiponectin, C1Q and collagen domain containing): enables, IEA; IBA; ISS
- BGLAP (bone gamma-carboxyglutamate protein): enables, ISS

Genes annotated directly: enables, IEA; IBA (7):
PTHLH CSH4 IGF1 PRL GHV RETN EPO

Genes annotated directly: enables, IBA; IEA (33):
- ADM (adrenomedullin)
- FBN1 (fibrillin 1)
- LOC716890 (regenerating islet-derived protein 3-alpha)
- C1QTNF12 (C1q and TNF related 12)
- PTH
- CGB8 (chorionic gonadotropin, beta polypeptide 8)
- LOC114674119 (choriogonadotropin subunit beta)
- EDN2 (endothelin 2)
- ANGPTL8 (angiopoietin like 8)
- LOC718474
- TSHB
- LEP (leptin)
- GH1
- INSL3 (insulin like 3)
- NPPB (natriuretic peptide B)
- SST (somatostatin)
- GAST (gastrin)
- LHB
- CSH2
- RETNLB (resistin like beta)
- INS (insulin)
- FSHB
- POMC (proopiomelanocortin)
- LOC114675602
- EDN1 (endothelin 1)
- GCG (glucagon)
- GPHB5
- EDN3 (endothelin 3)
- NPPA (natriuretic peptide A)
- HAMP (hepcidin antimicrobial peptide)
- CSH3
- ADM2 (adrenomedullin 2)
- NPPC (natriuretic peptide C)

Genes annotated directly: enables, IBA (12):
A0A5F8A8V4 ABI3BP ADM5 C1QTNF9 FBN2 FNDC1 LOC711810 METRN METRNL REG1A REG1B REG3G

Genes annotated directly: enables, IEA (49):
A0A5F7ZV16, A0A5F7ZY49, ADCYAP1, AGT, APLN, BMP10, CALCA, CALCB, CCK, CCN3, CGA, CNP, CORT, CRH, CSH1, GAL, GDF15, GHRH, GHRL, GIP, GNRH1, GNRH2, GPHA2, IAPP, IGF2,
INHBA, INHBC, INSL4, INSL5, INSL6, KNG1, LOC114673168, LOC114673169, LOC735307, MLN, NPY, OSTN, PPY, PRLH, PYY, RLN2, RLN3, SCT, STC1, STC2, THPO, UCN, UCN2, VIP

Further genes annotated to more specific terms (15):
AGRP, ASIP, AVP, CARTPT, GRP, HCRT, NMB, NPFF, NTS, OXT, PMCH, QRFP, SPX, TRH, VGF

GO term: hormone activity
The action characteristic of a hormone, any substance formed in very small amounts in one specialized organ or group of cells and carried (sometimes in the bloodstream) to another organ or group of cells in the same organism, upon which it has a specific regulatory action. The term was originally applied to agents with a stimulatory physiological action in vertebrate animals (as opposed to a chalone, which has a depressant action). Usage is now extended to regulatory compounds in lower animals and plants, and to synthetic substances having comparable effects; all bind receptors and trigger some biological process.
Identifier: GO:0005179
Parent terms: is a receptor ligand activity
Child terms with annotated genes: gonadotropin hormone-releasing hormone activity (2); neuropeptide hormone activity (26); thyrotropin-releasing hormone activity (1); pituitary adenylate cyclase activating polypeptide activity (2); growth hormone-releasing hormone activity (2); follicle-stimulating hormone activity (2); corticotropin-releasing hormone activity (2); melanin-concentrating hormone activity (1)
